Organism: Homo sapiens
Source: Harmonizome dataset TISSUES Text-mining Tissue Protein Expression Evidence Scores
Set type: tissue
Association: protein-tissue associations from automated text-mining of biomedical literature
Measurement: association by text-mining

Genes (212):
IVL KRT3 LGALS7B FLG KRT14 PKP1 PKP3 DSC2 DSC3 KRT4 DMKN KRT15 KRT8 PERP SCEL KRT16 DSP KRTDAP TP53 A2ML1 KRT5 KRT81 KRT13 SPRR3 SPINK5
DSG1 BNC1 KRT86 MT4 DSG2 LGALS7 KRT6A KRT1 JUP TP63 HRNR OCLN DSG3 PPL CDH1 KRT2 CGN KRT7 KRT6C KRT12 CLDN7 TJP1 COL7A1 MUC4 ATP1B4
CLDN1 LORICRIN RCE1 SYMPK PKP2 RNF144B KRT6B KRT18 KRT17 ASPRV1 KRT20 TERF1 CLDN4 SPRR2D ITGB4 FGF7 AZGP1 DSC1 EVPL POLR1A COL17A1 TP73 SPRR1B TMEM45A STXBP4
GALNT6 GJA1 CLCN2 GPR87 ALOXE3 ABCG2 KRT33A FXYD4 KRT77 IFI16 GALNT1 SFN VSX1 KRT10 FXYD6 CRB3 KLK5 MUC5B MKNK2 PARD6B NRG4 DES SNRPD2 KERA PAX6
ITGA1 MUC7 TAX1BP1 UPK3A PKP4 NOTCH1 VDAC3 ARVCF CDH2 DSG4 FBF1 MUC1 PCNA GRIK4 KRTAP11-1 SLC2A14 CLDN10 FN1 PPP1R13L ERBB2 CLCA2 ITGA6 TGM3 LGALS2 FBXO8
RB1 CKS2 CLDN14 FRAS1 GLB1 KRT19 MFGE8 CLDN2 MATN2 EGFR SLC4A11 FRK PI3 MOCS2 NISCH LGALS3 TGFB1 COL8A2 ITGB7 AHNAK EPCAM NRG3 NRG2 SDC1 BCAP31
ADD2 BMP4 CDKN2A DUSP4 MYH10 SCGB2A1 CDSN DEFB4A NANOG POLI MYO5B ARHGEF1 MARVELD2 HMX1 VDAC2 NID1 DKK2 ATM HRAS CD44 SRD5A1 MMP28 GFAP RND3 HAS2
TRAF5 TCHH TACSTD2 TNC LCT AP2B1 NKX2-1 RHCE DNASE1 SCGB2A2 ELAVL1 LATS1 APC AQP3 UBTF SHC2 TPBG SCGB1D1 AATF MIR203A IRF9 HSD17B3 DST DLX3 LAMA3
AIM2 CR2 CD1A LONP1 WFS1 METTL13 MGST1 RHD KRT9 TXNDC9 CCL22 CHEK1

Gene set: stratified epithelium
Epithelium in which the cells are arranged in several layers. (BRENDA Tissue and Enzyme Source Ontology, BTO_0002074)
